# KMS27

Organism: Homo sapiens
Source: Harmonizome dataset CCLE Cell Line Gene CNV Profiles
Set type: cell line
Association: gene-cell line associations by copy number variation of gene across cell lines
Measurement: copy number variation by microarray

cell line derived from haematopoietic_and_lymphoid_tissue (Cancer Cell Line Encyclopedia)

High copy number (805):
PGA5, ENAH, DAW1, OR52N1, PRIMPOL, OR52N5, GREM2, SNORA12, CWF19L1, RPS7P5, WNT8B, BLOC1S2, OLMALINC, SCD, LOXL4, CNNM1, MIR1287, OR2T11, NKX2-3, OPCML, ADAMTS14, OR14I1, SLC39A8, CHUK, CPN1,
ERLIN1, PKD2L1, MIR1537, GOT1, HPS1, MIR4685, PYROXD2, ERO1B, GPR137B, NID1, LGALS8-AS1, CUTC, ENTPD7, R3HCC1L, COX15, SLC25A28, ZBTB18, DESI2, ADSS2, GNG4, MIR3123, ZP4, LOC100130331, CHRM3, LINC01139,
FH, CACTIN, FZR1, TBXA2R, CACTIN-AS1, GIPC3, DOHH, TEKTIP1, MFSD12, HMG20B, PIP5K1C, TJP3, SMIM24, ZFR2, MATK, APBA3, MRPL54, RAX2, LYST, LINC01347, B3GALNT2, GGPS1, TBCE, OR2T10, MIR637,
DAPK3, SNORD37, EEF2, NMRK2, ZNF692, ATCAY, ZNF672, MIR3124, PGBD2, SH3BP5L, HEATR1, MAP1LC3C, GOLGA7B, CRTAC1, EXO1, ACTN2, SPMIP3, NRG1, ZBTB7A, PIAS4, LOC339529, GNA15, S1PR4, GNA11, TLE6,
ZNF556, SLC39A3, SGTA, ZNF555, THOP1, ZNF554, DIRAS1, ZNF57, ZNF77, TLE5, TLE2, CHML, OPN3, DNMBP-AS1, DNMBP, DRC8, LYPD8, NFIC, LGALS8, MTR, EDARADD, NCLN, CATSPERE, PLD5, CELF5,
MIR4753, WDR64, HNRNPU, COX20, KMO, ABCC2, MIR4677, EFNA2, DEFA3, FAM174C, MIR1227, PLEKHJ1, SF3A2, AMH, MIR4321, JSRP1, PEAK3, OAZ1, MAP2K2, SH2D3A, CREB3L3, SIRT6, ARID4B, GPR108, TRIP10,
OR2L1P, OR2L5, OR2AK2, ZNF669, LINC02897, ZNF670, OR2T5, REEP6, ADAMTSL5, PCSK4, PLK5, C19orf25, MEX3D, MBD3, APC2, GTF2F1, ACER1, SLC25A41, PSPN, CLPP, ALKBH7, KHSRP, MIR3940, TUBB4A, TNFSF9,
CD70, TNFSF14, C3, OR4F5, TINCR, SAFB2, ZNF496, VN1R5, ZNRF4, LSM7, NLRP3, OR2W5, OR2C3, GCSAML-AS1, OR2G3, OR2B11, GCSAML, OR2G2, MUM1, CIRBP, CIRBP-AS1, OR2L3, SAFB, OR2L2, DOT1L,
LINGO3, OR2T4, OR2M1P, OR2T33, OR2T12, OR14C36, OR2M7, OR2M3, OR2M4, OR2M2, MIR3916, GAMT, OR2M5, DAZAP1, PTPRS, ANKRD24, HPSE2, MSI2, GADD45B, LMNB2, TIMM13, UQCR11, OR13G1, OR14A16, OR11L1,
OR2W3, OR1C1, DEFT1P2, DEFT1P, TRIM58, OR6F1, SDCCAG8, SLC25A23, DOK7, TMEM266, SPPL2B, NRTN, POLRMT, HCN2, RNF126, FGF22, BSG, OR2T6, LINC01341, TMPRSS9, NDUFS7, MICOS13, HSD11B1L, RPL36, RFPL4A,
ZNF124, LOC100128568, NDUFA11, CAPS, VMAC, RANBP3, RPS15, EBI3, ZNF695, OR2L8, OR2T8, LOC255654, OR2G6, BTBD2, ABHD17A, OR2T1, ZNF670-ZNF695, CCZ1B, PRR22, DUS3L, CRB3, ACSBG2, GZMM, CDC34, RFX2,
LONP1, OR2T3, PRSS57, FSTL3, CSNK1G2-AS1, MIDN, ATP5F1D, ADAT3, SCAMP4, SCCPDH, FUT6, FUT3, FUT5, TRIM49, VAV1, TFB2M, AKT3, KLF16, DEFA1, DEFA1B, TCF3, C2CD4C, AHCTF1, GPX4, SDHAP1,
OR51A4, CSNK1G2, MISP, PALM, ARHGAP45, POLR2E, SBNO2, ATP8B3, SHC2, CBARP, MLLT1, OR2L13, FSD1, SHD, TMIGD2, YJU2, CNST, PEX11G, LOC100128573, SAXO5, IZUMO4, AP3D1, CNN2, CD209, CLEC4M,
CLEC4G, REXO1, MIR1909, LOC100288123, STK11, CLEC4GP1, MIR4747, TMEM259, GRIN3B, MPND, DPP9-AS1, DPP9, STAP2, MOB3A, WDR18, TICAM1, GNG7, UHRF1, SH3GL1, MIR7-3, MIR7-3HG, FAM138A, ONECUT3, OR2T35, FEM1A,
CATSPERD, PLPP2, MIR4745, PTBP1, MIR3187, PLPPR3, ZNF358, ABCA7, MCOLN1, DENND1C, FCER2, PCP2, PET100, XAB2, CAMSAP3, LYPLA2P2, FLJ22184, KDM4B, EVI5L, MKNK2, ARRDC5, PLIN3, CTXN1, LRRC8E, TIMM44,
SNAPC2, TGFBR3L, MAP2K7, ELANE, CFD, PRTN3, AZU1, MIER2, MIR4746, UBXN6, CHAF1A, ARID3A, ARHGEF18, PNPLA6, TPGS1, STXBP2, RETN, TRAPPC5, MCEMP1, KISS1R, HDGFL2, CIMAP1D, MADCAM1, PLIN4, MPV17L2,
RAB3A, PIK3R2, IFI30, CCL25, ELAVL1, PDE4C, CERS4, MAST3, IL12RB1, R3HDM4, LOC729966, JUND, IQCN, MIR3188, FBN3, MED16, FLJ25758, TMEM59L, ADGRE4P, KLHL26, REX1BD, CRLF1, LRG1, DMBT1, LSM4,
PLIN5, ADGRE1, SLC5A5, KCNN1, ARRDC2, SNORA68, RPL18A, CCDC124, OR51A2, TNNT3, UBA52, FKBP8, NWD1, SEMA6B, TMEM38A, MIR3189, ADAMTS10, LRRC25, SSBP4, ISYNA1, MAP1S, FCHO1, INSR, COMP, PTPN5,
CRTC1, HAUS8, BET1L, MBD3L2, MBD3L5, MBD3L3, MBD3L4, CIMAP1A, ZNF557, MRPL23, MIR675, H19, MRPL23-AS1, TNNI2, SYT8, KCNQ1DN, KCNQ1OT1, KXD1, CTSD, IFITM10, SMIM7, MARCHF2, CHERP, RBM34, CALR3,
C19orf44, GDF15, KCNQ1, ACTL9, MIR4999, ANGPTL4, RAB11B-AS1, OR2T2, HNRNPM, TMEM86A, RPS28, KANK3, PGLS, NIBAN3, UNC13A, COLGALT1, MYO1F, ANO8, GTPBP3, SLC27A1, JAK3, INSL3, B3GNT3, CD81, TSSC4,
TRPM5, MIR4298, F2RL3, SIN3B, YWHAE, ELL, CDKN1C, FAM99A, LSP1, MYO9B, RAB11B, OR2Z1, PGPEP1, SMYD3, PRAM1, FANCF, ZNF414, MVB12A, BST2, TMEM221, NXNL1, PLVAP, MISFA, SPTY2D1, UEVLD,
TSG101, LDHAL6A, IGSF22, DUSP8, KLF2, OR56A1, KRTAP5-1, KRTAP5-2, KRTAP5-AS1, KRTAP5-4, MRPL34, DDA1, ANKLE1, ABHD8, NLRP6, PGGHG, IFITM5, TPH1, RIC8A, CARS1, NAP1L4, PHLDA2, SNORA54, MRGPRG-AS1, MRGPRE,
MRGPRG, TSPAN32, C11orf21, ASCL2, OSBPL5, OR52L1, SLC17A6, SLC67A1, SLC67A1-AS, RIC3, ANO5, FAM99B, SIGIRR, PKP3, LMO1, ANO9, OR5P3, FAM32A, OR7E24, ZNF559-ZNF177, ZNF177, ZNF559, ZNF699, OR7D4, ZNF266,
TIPE1, MYDGF, LDHC, IFITM2, MBD3L1, ZNF558, KRTAP5-5, KRTAP5-6, KCNC1, MYOD1, CIB3, TUB, NLRP10, EIF3F, HPS5, OR10A6, MRGPRX3, SAA3P, SAA1, OR10A3, OR56A3, OR56A5, CCDC179, NDUFA7, SVIP,
OR52I2, OR52I1, OR56A4, SAAL1, GAS2, TRIM68, OR5E1P, SCT, DRD4, CDHR5, IFITM1, KRTAP5-3, IFITM3, BRSK2, OCEL1, NR2F6, USE1, PTDSS2, USHBP1, BABAM1, OR7D2, OR7E12P, ZNF195, SERGEF, ZNF317,
OR52E6, OR52N2, B4GALNT4, SAA4, SAA2, LOC494141, MRGPRX4, SAA2-SAA4, ART5, SIRT3, MUC16, OR51G2, OR51G1, OR52R1, OR51F2, OR51F1, LOC283299, OR51T1, AP1M1, CERS1, GDF1, LOC113230, SAMD1, PRKACA, RLN3,
OR51S1, OR52K1, OR51A7, OR52K2, UPF1, ABCC8, KCNJ11, RBMXL2, ZNF214, NLRP14, OR6A2, TIMM10B, OR2AG1, ARFIP2, RNH1, OR2AG2, OR2D2, OR10A2, OR10A4, RRP8, TAF10, DNHD1, ILK, TPP1, GVINP1,
DCHS1, OR7E14P, OR10A5, NCR3LG1, HSH2D, OR56B1, GTF2H1, PSMD13, TOLLIP-DT, OR2D3, MUC2, TOLLIP, MUC5B, ZNF121, ZNF561-AS1, ZNF561, ZNF562, PNPLA2, RPLP2, SLC25A22, CD151, CRACR2B, SNORA52, TSPAN4, PIDD1,
POLR2L, CEND1, LRRC56, HRAS, RASSF7, LMNTD2, TRIM34, MIR210HG, MIR210, MUC6, CHID1, AP2A2, YIPF2, TIMM29, CHRNA10, EPS8L2, TMEM80, LOC171391, MRPL17, GATD1, IRF7, TMED1, MIR199A1, MIR4748, EPS15L1,
OR10H5, OR10H1, DEAF1, TRIM21, OR52N4, UBQLNL, UBQLN3, OR52H1, OR52E2, USH1C, OR52A5, OR52A1, ART1, OR52B6, HOMER3, DDX49, OR51E2, OR52D1, C19orf38, HPX, LDHA, OR7G3, OR7G1, OR7G2, OR1M1,
CARM1, LINC00661, ZNF215, ZNF560, ASF1B, PALM3, IL27RA, TRIM5, COPE, TRIM22, ASCL3, SLC35E1, NDUFB7, SYT9, UCA1, NUCB2, PIK3C2A, RPS13, ILF3-DT, RAB8A, MIR639, DNAJB1, TECR, OR56B4, FBXL12,
ZNF846, ZNF812P, ZNF426, LOC143666, PHRF1, SPMAP2, NUP98, MMP26, OR51L1, TRIM66, SNORA3B, RPL27A, SNORA3A, TALDO1, C11orf40, OR51D1, OR51B2, OR51B6, SNORA23, UBL5, OR51E1, CYP4F24P, OR51B4, OR51M1, OR52J3,
PIN1, SMPD1, APBB1, AKIP1, C11orf16

Low copy number (881):
ADAMTSL3 DKFZp451B082 MLST8 ECI1 BRICD5 PGP RNPS1 E4F1 MIR940 MIR3677 DNASE1L2 MIR4717 MIR3178 TEDC2 TBC1D24 ATP6V0C CEMP1 AMDHD2 NTN3 CCNF ABCA17P ABCA3 PDPK1 LOC652276 FLJ42627
KCTD5 ERVK13-1 TMEM186 TMEM114 METTL22 SNORA10 SNORA64 SNORA78 RPS2 SNHG9 RAB26 MIR3180-5 MIR4516 SNORD60 ZNF598 NPW NDUFB10 MSRB1 SYNGR3 RPL3L RNF151 HS3ST6 FAHD1 MEIOB LINC00254
MIR3177 CASKIN1 TRAF7 SPSB3 IGFALS NUBP2 PMM2 SSTR5-AS1 TEKT1 PRSS27 SRRM2-AS1 NTHL1 NHERF2 GFER MIR1225 NOXO1 TBL3 PKD1 HAGH JPT2 TSR3 UNKL UQCC4 CCDC154 GNPTG
EME2 NME3 MRPS34 LINC00226 ZNF841 DNAJA3 HMOX2 VASN CORO7 NAGPA-AS1 NAGPA EEF2KMT ALG1 C16orf89 SEC14L5 DAP NPAS2 RPS6KA2 PRSS21 PRSS33 SRRM2 PRSS30P FLYWCH2 ELOB PRSS41
ZG16B PRSS22 ZSCAN10 CLDN9 CLDN6 HCFC1R1 TNFRSF12A MMP25 LOC100128770 THOC6 BICDL2 PKMYT1 PAQR4 FLYWCH1 GREP1 KREMEN2 ZNF213 ZNF205 ZNF205-AS1 SLC16A9 TSC2 C1QTNF8 SSTR5 BAIAP3 CLCN7
TMEM204 LOC100507501 TFAP4 CORO7-PAM16 PAM16 GLIS2 DNAAF8 SMIM22 SEPTIN12 ZNF500 C16orf96 CDIP1 NMRAL1 ROGDI UBN1 USP7 IL32 OR1F1 ZNF200 OR1F2P TIGD7 LINC00921 ZNF75A ZNF263 ABAT
TPSB2 TPSAB1 UBE2I CRAMP1 MAPK8IP3 MGRN1 NUDT16L1 UBALD1 ANKS3 LMF1 SOX8 FBXL16 CIAO3 ANTKMT METRN CCDC78 HAGHL NLRC3 MTRNR2L4 ZNF174 OR2C1 ZSCAN32 IFT38 C16orf90 ZNF597
NAA60 MEFV RRM2 SIM1 C6orf58 RSPO3 MTCL3 KIAA0408 RNF146 HEY2 LOC643623 HDDC2 GNG13 PRR25 PTX4 RIPPLY2 TPBG IBTK CYB5R4 HINT3 TRMT11 METTL26 MCRIP2 WFIKKN1 WDR24
CENPW IRAK1BP1 HMGN3-AS1 HMGN3 ELOVL4 LCA5 ATG5 BRINP3 DIPK2B FABP7 SMPDL3A CLVS2 RNF217-AS1 SLX4 ADCY9 COMMD10 POU3F2 TBX18 CYP4F11 MIR4465 CCNC PRDM13 ECHDC1 POPDC3 LIN28B-AS1
TPSD1 TENT5A PRSS35 RWDD2A PGM3 STX7 MRAP2 NDUFAF4 GLYR1 NMBR TAAR3P TAAR5 SNORA33 SNORD101 RPS12 SLC18B1 SNORD100 LINC00326 TAAR8 TAAR6 RHBDL1 MIR3662 TCF21 LINC01312 VNN2
VNN3P MTFR2 BCLAF1 PEX3 ADAT2 FUCA2 HYMAI SF3B5 MIR662 MIR3668 PHIP GSTA2 LOC100132735 NHSL1-AS1 CCDC28A CITED2 MTRES1 TMPRSS15 SERINC1 SRL LOC645434 RNF217 COQ3 PNISR FBXL4
NHLRC4 PIGQ PPL PRR35 MCHR2-AS1 MCHR2 TSTD3P PRDM1 DECR2 LOC285740 POPDC1-AS1 LIN28B LTV1 MIR4643 SNAP91 TELO2 HACE1 CEP162 VTA1 MMS22L CARHSP1 DOP1A MANEA MIR2113 TMEM244
ARHGAP18 TAAR2 TAAR1 TAAR9 IFT140 WDR90 STUB1 JMJD8 RHOT2 LINC01010 ALDH8A1 VNN1 SLC2A12 HMGA1P7 SLC35D3 IL22RA2 OLIG3 MSLN LOC100130476 LOC100507462 ABRACL REPS1 PBOV1 NT5E MICAL2
LINC01277 QRSL1 CRYBG1 TTK HSF2 MIR5587 LINC00235 CAPN15 MIR3176 USP45 UBE3D SNORD50A SNORD50B SNHG5 GJA10 PNRC1 SRSF12 PM20D2 SYNCRIP GABRR1 CASP8AP2 LYRM2 ZC2HC1B MDN1 MIR3692
CHTF18 ME1 ADAM6 ADGRG6 UFL1 FHL5 PRR18 SFT2D1 LOC100289495 MPC1 MIR1913 SMLR1 LOC100134368 NME4 MYB NHEG1 PGAP6 STX11 RRAGD PERP TNFAIP3 MIR3145 HEBP2 AHI1-DT ECT2L
HECA SNX14 RTN4IP1 BEND3 LINC01013 FAXC MYCT1 MTRF1L FBXO5 VIP TBP PDCD2 PSMB1 RAB32 KATNBL1P6 THEMIS MIR4464 UBE2J1 MIR4466 RNGTT PLAGL1 DCPH1 RMND1 ZBTB2 CCN2
CTAGE9 OR2A4 ENPP1 ARG1 GPR63 TFB1M CLDN20 MAS1 NOX3 AKAP12 RPS6KA2-IT1 LOC154449 MIR4644 DLL1 FAM120B PDE7B TBPL1 TUBE1 FAM229B CCN6 RFPL4B IL20RA MRPL28 AMD1 DDO
RPF2 SLC22A16 GTF3C6 SLC60A2 LINC01621 RAB11FIP3 ULBP3 TRAF3IP2 TRAF3IP2-AS1 ULBP1 RAET1G RAET1E RAET1K ULBP2 LRP11 SERAC1 GTF2H5 AHI1 GPR6 ARFGEF3 LOC153910 EPM2A PHACTR2 TPD52L1 IL1RAPL1
SEC63 LOC100287632 DNASE1 BRD7P3 PLN PDSS2 VGLL2 NUS1 RFX6 RAB40C EPHA7 RNASET2 TMEM242 MAP3K7 IYD HTR1E BRAF MED23 ENPP3 WAC-AS1 SLC35A1 RARS2 AKIRIN2 SPACA1 LINC01590
LOC100128176 HBS1L NUP43 FUT9 ASF1A SNORA20 TCP1 MRPL18 PNLDC1 SNORA29 LOC729603 AIRN LOC100129518 ACAT2 SAMD3 MASTL ACBD5 LRRC37A6P PPIL4 MIR3939 HBA1 HBQ1 HBA2 HBM CGA
GJB7 C6orf120 PHF10 DYNLT2 ERMARD SNRNP25 POLR3K LAMA4 PEX7 THBS2 GSTM2P1 SLC16A10 ANKRD6 RAET1L RAET1E-AS1 REV3L FBXO30 SYNJ2-IT1 HS3ST5 LINC00602 CDK19 CDC40 ZBTB24 MICAL1 SMPD2
CD164 PPIL6 GPR31 NR2E1 OSTM1 CNR1 RAB18 RGS17 RSPH4A ZUP1 FAM162B KPNA5 GPRC6A COL10A1 TSPYL4 ASCC3 NT5DC1 SESN1 CEP57L1 ADGB CALHM6 CALHM5 POPDC1 TBXT SNX9
ORC3 CNKSR3 WAC YME1L1 TUBB8 MCM9 TIAM2 LPAL2 WTAP ODAD2 KATNA1 ZC3H12D SUMO4 BCKDHB GINM1 AKAP7 PCMT1 SMIM8 LINC00242 TSG1 NHSL1 LOC100422737 SH3BGRL2 HIVEP2 SLC22A3
CCDC162P DYNLT1 LOC100507557 MIR3918 DACT2 SYTL3 SNX3 MIR548B TRAP1 LINC00222 STXBP5 RWDD1 GJA1 OSTCP1 TPI1P3 FRK ARMC2 TSPYL1 CALHM4 SLC22A1 L3MBTL3 CFAP46 PLA2G4F CFAP206 AFDN-DT
AFDN IGF2R MKX TAB2 CEP43 PTCHD3 LUC7L CCDC170 IFNGR1 SYNJ2 MROCKI MARCKS HDAC2 TMEM181 FAM238B FAM238A EPB41L2 EZR FAM184A JARID2 ZNF292 ANKRD26 GOPC DCBLD1 GRM1
TAGAP MAN1A1 TRAPPC3L METTL24 FYN TCP10L3 ARL5B PLG HGC6.3 PDSS1 SUV39H2 RPUSD1 MPG FIG4 AK9 AGPAT4-IT1 SLC22A2 COMMD3 SPAG6 LOC100499489 LOC100130992 EBLN1 COMMD3-BMI1 BMI1 RPP38
RPP38-DT ARHGDIG PDIA2 ACBD7 OLAH NEBL-AS1 PPIAP30 MICU2 DCLRE1C HBZ LINC00574 GPR158-AS1 MEIG1 MAP3K5 MIR1915 MIR1915HG SKIDA1 SCAF8 SOD2 NEBL LINC00473 C6orf118 ZDHHC20 TCP10L2 SKA3
MRPL57 SAP18 UST MIR4675 RSPH3 C10orf67 PTF1A OTUD1 SWT1 CDNF AGPAT4 HACD1 ST8SIA6-AS1 OPRM1 FOXO3 CREBBP MAP3K4 KIF25 THNSL1 AIG1 OPTN PRPF18 C6orf163 MINDY3 RHBDF1
KLHL32 DNAJC1 NMT2 NPRL3 LOC283070 C1QL3 IL17D PLEKHG1 ESR1 EEF1AKMT1 SAMD5 AFG1L APBB1IP FNDC1 TTLL2 ST8SIA6 GAD2 HSPA14 TRDMT1 MIR1265 SLC39A12-AS1 TPTE2 ENKUR CCR6 MCM10
PHYH UCMA BEND7 SEPHS1 BACH2 RGS11 FAM171A1 MLLT10 XPO4 MYO3A LINC02901 MIR603 GJB6 SEC61A2 WASF1 DHTKD1 GJB2 DSE SHPRH NSUN6 NUDT5 FRMD1 LINC00421 PKIB MIR4480
MSRB2 VIM IPCEF1 SLC35F1 ZMYM5 AXIN1 FAM234A WDR27 EYA4 LAMA2 UPF2 MIR4499 LOC285762 ABI1 LINC00424 PRTFDC1 GJA3 LATS1 TULP4 PPP1R14C TBC1D32 GABRR2 NOMO2 MAP7 PDE10A
CDC123 UTRN ZMYM2 ANKRD20A9P PREP CALML5 UCN3 NET1 TUBAL3 CALML3 LINC00710 SFTA1P CELF2-AS2 PRKCQ-AS1 PRKCQ ARHGAP21 PTPN14 PROSER2-AS1 ECHDC3 UNC93A MPHOSPH8 AKR1C8 IL15RA ANKRD16 PACRG-AS1
ROS1 LPA FGF9 ITIH2 KIN ATP5F1C RNU6-52P SOBP TMEM200A CRYL1 PROSER2 IFT88 LATS2 LINC02880 USP6NL ARID1B CEP85L GDI2 TASOR2 FBH1 AKR1C1 CHODL ITIH5 LINC01558 MIR3155A
MIR3155B ITGA8 GATA3-AS1 PSPC1 TAF3 LOC399715 RGS7 QKI ZDHHC14 PTCHD1-AS AKR1C2 KDM6A SCML4 SFMBT2 LINC00442 RBM17 MANCR LINC00705 GATA3 PITRM1-AS1 ABCC6P1 TXLNB ANKRD26P3 CCDC3 OR4F21
ARMC3 TPSG1 PTPRK AKR1E2 SLC39A12 AKR1C4 TRDN IL2RA HLA-DRB6 STAM PITRM1 PTER KLF6 LINC00707 TUBA3C DIP2C-AS1 MIR5699 LINC00700 AKR1C6P SGK1 ADARB2-AS1 IDI1 LINC00200 LARP4B IDI2-AS1
IDI2 GTPBP4 STXBP5-AS1 FAM107B PFKP AKR1C3
